# Elf1 (E74 like ETS transcription factor 1) (part 1 of 4)

Organism: Mus musculus
Source: UniBind robust binding sites
Method: ChIP-seq peaks with a well-placed motif match, within 1000 bases of a transcription start site; from most of the collection's experiments

Genes with a site, most supported first (10669):
Atp6v1h, Rb1cc1, ENSMUSG00000090031, ENSMUSG00000097797, Rrs1, Mybl1, Vcpip1, Gm39590, Snhg6, Ncoa2, Ly96, Tmem14a, Smap1, Lmbrd1, Prim2, 1700001G17Rik, Imp4, Vma22, Uggt1, Kansl3, Cnnm4, Cox5b, Actr1b, Unc50, Coa5,
Mrpl30, Mitd1, Eif5b, Txndc9, Rpl31, Mrps9, Uxs1, Tpp2, Ercc5, Wdr75, Nabp1, Stat1, Nemp2, Gm37242, Ormdl1, Pms1, Gm28778, Asnsd1, Gm28551, Asdurf, Ankrd44, Sf3b1, Hspd1, Hspe1, Mob4,
Mars2, Kctd18, Sgo2a, Bzw1, Ppil3, Nif3l1, Cflar, Casp8, Stradb, Trak2, Fzd7, Sumo1, Mettl21a, Gm28982, Idh1, Pikfyve, Atic, Arpc2, Zfp142, Bcs1l, Rnf25, Stk36, Cnppd1, Glb1l, Stk16,
Gmppa, Stk11ip, Wdfy1, ENSMUSG00000104497, Mrpl44, Cul3, Dock10, Rhbdd1, Mff, ENSMUSG00000097564, Trip12, Armc9, Dis3l2, Eif4e2, Inpp5d, Atg16l1, Ube2f, Per2, Asb1, Ndufa10, Cops9, Capn10, Pask, Ppp1r7, Thap4,
Atg4b, D2hgdh, Fam174a, Relch, Pign, Vps4b, Nifk, Clasp1, Tmem177, Insig2, Gm37174, Ddx18, Actr3, Zranb3, R3hdm1, Ubxn4, Dars1, Eif2d, Rassf5, Elk4, F730311O21Rik, Mdm4, Gm29257, Ppp1r15b, Gm26616,
Snrpe, Rabif, Timm17a, Tpr, Odr4, Ivns1abp, ENSMUSG00000100954, Swt1, Trmt1l, Edem3, 2810414N06Rik, Arpc5, Rgl1, Smg7, Dhx9, Rnasel, Stx6, Xpr1, Axdnd1, Tor3a, Fam20b, Cacybp, 4933417C20Rik, Zbtb37, Gas5,
Cenpl, Dars2, Klhl20, Suco, Pigc, Gm38304, Gorab, Scyl3, Ccdc181, Nme7, Blzf1, Sft2d2, Tiprl, Mpc2, Dcaf6, Tmco1, Nuf2, Uhmk1, 4930500M09Rik, Mpz, Sdhc, Ndufs2, Ufc1, Dedd, Arhgap30,
Usf1, Alyref2, ENSMUSG00000091993, ENSMUSG00000094668, Cd48, ENSMUSG00000103083, Ncstn, Copa, Pigm, ENSMUSG00000104351, Exo1, Sdccag8, Cep170, Cox20, ENSMUSG00000086350, Drc8, Tfb2m, Cnst, Psen2, Gm31728, Acbd3, Sde2, Srp9, Disp1, Mia3,
Taf1a, Spata17, Gpatch2, Angel2, Pacc1, Ppp2r5a, ENSMUSG00000097416, A130010J15Rik, Traf3ip3, Mthfd1l, Rmnd1, Dcph1, Mtrf1l, Lrp11, Katna1, Ltv1, Fuca2, ENSMUSG00000019865, Vta1, Heca, Abracl, Ccdc28a, ENSMUSG00000096977, Pex7, Bclaf1,
ENSMUSG00000069713, Ahi1, Sgk1, ENSMUSG00000097705, Tbpl1, LOC139637970, Rps12, Gm23130, Echdc1, ENSMUSG00000110830, Cenpw, Hddc2, Rwdd1, Tspyl1, Nt5dc1, Traf3ip2, Gm16364, Rpf2, Wasf1, Cdc40, Fig4, Ak9, Zbtb24, Foxo3, Snx3,
Ostm1, Qrsl1, Rtn4ip1, Atg5, Gopc, Gm47580, Mcm9, Gcc2, Ccdc138, Anapc16, Ascc1, Slc29a3, Eif4ebp2, Sar1a, ENSMUSG00000112581, Ddx21, Gm47257, Ddx50, Slc25a16, Herc4, ENSMUSG00000045391, Tfam, Snrpd3, Gucd1, Cabin1,
Mcm3ap, Ybey, Pofut2, Gm10941, Slx9, Itgb2, Sumo3, Gm49325, Ube2g2, Cfap410, Pwp2, Rrp1, Hacl2, Tpgs1, Cdc34, Polrmt, Rnf126, Arid3a, Arhgap45, Sbno2, Cirbp, Fam174c, Rps15, 2310011J03Rik, Mbd3,
Uqcr11, Rexo1, Adat3, Scamp4, Csnk1g2, Ap3d1, Dot1l, Sf3a2, Plekhj1, Sgta, Map2k2, Mir5615-2, Mir5615-1, Dapk3, ENSMUSG00000053603, Apba3, Cactin, Dohh, Gna11, BC025920, Gm10778, Zfp873, AU041133, Gm4924, Nopchap1,
Tcp11l2, Polr3b, ENSMUSG00000097309, Ric8b, Mterf2, Prdm4, Fbxo7, ENSMUSG00000097692, 1810014B01Rik, Hsp90b1, Ttc41, ENSMUSG00000092686, Nup37, Parpbp, Washc3, Utp20, Actr6, Bltp3b, Slc25a3, Nedd1, Amdhd1, Ccdc38, Ndufa12, Cradd, Ube2n,
ENSMUSG00000112544, Ccdc59, Mettl25, Krr1, Atxn7l3b, ENSMUSG00000097185, Rab21, ENSMUSG00000112301, Tmem19, Thap2, Zfc3h1, Cct2, Mdm2, Nup107, Helb, Tmbim4, Llph, Tbk1, Kics2, Mon2, B4galnt1, Pip4k2c, Ddit3, ENSMUSG00000092384, LOC139637967,
Mars1, Stat6, Naca, Nabp2, Myl6b, Zc3h10, Rpl41, Rps26, Cdk2, Pym1, Dnajc14, Ormdl2, Sarnp, Bloc1s1, Limk2, Rnf185, 8430429K09Rik, Morc2a, Tug1, Sf3a1, Ccdc157, Tbc1d10a, Ascc2, Zmat5, Uqcr10,
Nf2, Thoc5, Mrps24, Polm, Ykt6, Nudcd3, A730071L15Rik, Ogdh, Myo1g, Ccm2, Gm24000, Tbrg4, Ppp3r1, Pno1, Dnaaf10, Spred2, Actr2, Rab1a, Ugp2, Gm12043, Wdpcp, Mdh1, Commd1, Commd1b, Cct4,
Ppp4r3b, ENSMUSG00000086725, Cfap36, Prorsd1, ENSMUSG00000085165, Rtn4, Sptbn1, Asb3, Erlec1, Fbxw11, Dock2, Pank3, Rars1, Mat2b, Ccng1, Slu7, Ttc1, Ublcp1, Clint1, Thg1l, Med7, Rack1, Gm25296, Zfp62, Tbc1d9b,
Sqstm1, Maml1, Canx, Nhp2, Rmnd5b, Sec24a, Sar1b, Ppp2ca, ENSMUSG00000093006, Hspa4, Uqcrq, Rad50, Mir7671, Irf1, Rapgef6, Lyrm7, Tnip1, Slc36a1, Atox1, Mfap3, Fam114a2, Sap30l, 2010001A14Rik, Cnot8, Sh3bp5l,
Zfp672, Gm12258, Trim11, 2310058D17Rik, Iba57, Arf1, Cops3, Pemt, 4930412M03Rik, Drg2, Top3a, Smcr8, Tmem11, Grap, Akap10, Ncor1, Ubb, ENSMUSG00000087120, Tvp23b, Elac2, Zkscan6, Adprm, Sco1, Stx8, Cfap52,
Ndel1, Rpl26, Borcs6, ENSMUSG00000072809, Per1, Cntrob, Trappc1, Eif4a1, Med31, 4930563E22Rik, Ube2g1, Zzef1, Cyb5d2, Cluh, Mnt, Tsr1, Ovca2, Wdr81, Mir22hg, Prpf8, Inpp5k, Myo1c, Ywhae, Liat1, Vps53,
Dbil5, Gemin4, Timm22, Nsrp1, Mir423, Phf12, Supt6, Sdf2, Unc119, Ift20, Tnfaip1, Lyrm9, Utp6, Tefm, Psmd11, Lig3, Gm11423, Rad51d, ENSMUSG00000083161, Slfnlnc, Pex12, Ap2b1, Heatr6, Ddx52, Synrg,
Aatf, Mrm1, Dhrs11, 4930502E09Rik, Myo19, Pigw, Usp32, Brip1, Brip1os, Rnft1, Vmp1, Ptrh2, Cltc, Dhx40, Mmd, Utp18, Mbtd1, Nme2, Nme1, Nme1-nme2, Spag9, Lrrc59, Kat7, Gm11520, Snf8,
Atp5mc1, Snx11, Nfe2l1, Pnpo, Sp2, Mrpl10, Lrrc46, Kpnb1, Psmb3, Cwc25, Rpl19, Pgap3, Mien1, Gm12352, Psmd3, ENSMUSG00000085955, Wipf2, Rara, Eif1, Cnp, Rab5c, Stat5b, Coasy, Mlx, Psmc3ip,
Retreg3, Tubg1, Vps25, Coa3, Cntd1, Becn1, Psme3, Rundc1, Gm27029, Ptges3l, Rpl27, Nbr1, Brca1, Dhx8, Tmub2, Atxn7l3, Gpatch8, Nmt1, Hexim2, Arhgap27, Gosr2, C130046K22Rik, Cdc27, Myl4, Ftsj3,
Psmc5, Smarcd2, Ern1, Ddx5, Cep95, Psmd12, Amz2, Slc39a11, Cog1, Mtnap1, Vcf1, Rpl38, Nat9, Slc38a12, Fdxr, Kctd2, Atp5pd, Armc7, Nt5c, Slc25a19, Grb2, Recql5, Sap30bp, Trim65, Mrpl38,
Acox1, Ten1, Exoc7, Jmjd6, Mettl23, Snhg20, ENSMUSG00000088529, Mir6516, Tmc6, Pgs1, Usp36, Eif4a3, Tepsin, Ndufaf8, Slc38a10, ENSMUSG00000085636, Oxld1, Ccdc137, Hgs, Arl16, Mrpl12, P4hb, Arhgdia, ENSMUSG00000102881, Alyref,
Anapc11, Sirt7, Mir6936, Aspscr1, Cenpx, Lrrc45, Csnk1d, Cybc1, Narf, Tbcd, Qtgal, Rab10os, Asxl2, 1110002L01Rik, Cenpo, Ptrhd1, Sf3b6, Ldah, Pum2, Rdh14, Smc6, Gen1, Nol10, ENSMUSG00000114024, Adam17,
Gm49586, Taf1b, Id2, Rps7, Rnaseh1, Eipr1, Cbll1, Pik3cg, Atxn7l1, Immp2l, Dnajb9, Mir5627, G2e3, Strn3, Hectd1, Eapp, ENSMUSG00000096349, Baz1a, Gm20403, Psma6, Mipol1, Prps1l3, Sec23a, Trappc6b, Pnn,
Fbxo33, Klhl28, Togaram1, Fancm, Gm47870, Mis18bp1, Mgat2, Rpl36al, 9330151L19Rik, Gm49383, Tmx1, Jkamp, L3hypdh, Pcnx4, Trmt5, Slc38a6, Ppp2r5e, Wdr89, Mthfd1, Gm47525, Fntb, Churc1, Atp6v1d, Eif2s1, Tmem229b,
Pigh, Vti1b, Exd2, Erh, Slc39a9, Srsf5, ENSMUSG00000112880, Cox16, S2bpcox16, Synj2bp, Gm17191, ENSMUSG00000091947, Med6, Dcaf4, Rbm25, Psen1, Riox1, Gm26571, Ptgr2, Fam161b, Coq6, Abcd4, Isca2, Npc2, Fcf1,
Arel1, Eif2b2, Acyp1, Nek9, Gpatch2l, ENSMUSG00000088403, Ahsa1, Vipas39, ENSMUSG00000106561, Sptlc2, Slirp, ENSMUSG00000079036, Snw1, Tshr, Cep128, Gtf2a1, Efcab11, Tdp1, Nrde2, Ccdc88c, Trip11, ENSMUSG00000093579, Lyset, Moap1, Ubr7,
Gm20604, Gon7, Gm28051, Ddx24, Glrx5, ENSMUSG00000088789, ENSMUSG00000113722, Papola, Yy1, Gm34220, Wars1, Wdr25, Eif5, Gm48248, Trmt61a, Atp5mj, Gpr132, Gm47474, Gdi2, Tasor2, Akr1c13, Pfkp, Wdr37, Gm48374, Gtpbp4,
Larp4b, Heatr1, Lgals8, B3galnt2, Tbce, Mplkip, Sugct, Cdk13, Rala, ENSMUSG00000113528, Vps41, Trim27, Zscan12, Zkscan3, Pgbd1, ENSMUSG00000085788, Zkscan8, Zfp322a, C230035I16Rik, H3c7, H2bc9, H3c6, Ripor2, Mrs2, Exoc2,
ENSMUSG00000056257, Wrnip1, Ripk1, Serpinb6a, Prpf4b, ENSMUSG00000113170, Fars2, Lyrm4, ENSMUSG00000114800, Riok1, Cage1, Snrnp48, Eef1e1, Slc35b3, ENSMUSG00000096932, Pak1ip1, A730081D07Rik, Tmem14c, Nol7, Zfp169, ENSMUSG00000053181, Fgd3, Ippk, Cenpp, Nol8,
Secisbp2, Thoc3, Faf2, Rnf44, Lman2, Rgs14, Ddx46, Idnk, Gm48295, Naa35, Isca1, ENSMUSG00000089875, Tut7, ENSMUSG00000114354, Ercc6l2, Cdc14b, 1810034E14Rik, Zfp369, Ptdss1, Mterf3, Zfp712, ENSMUSG00000114516, Zfp759, Zfp458, Zfp457,
Zfp595, Gm17039, Gm28044, Zfp953, Zfp456, Gm28041, Zfp58, Zfp87, Gm26965, Zfp748, 9430065F17Rik, Zfp729b, Zfp729a, ENSMUSG00000114923, Zfp85, Zfp273, Srd5a1, Nsun2, Med10, Mrpl36, Trip13, Brd9, Exoc3, Pdcd6, ENSMUSG00000112964,
Zfp825, Gm49763, Gm47469, Gm46430, Cast, Arb2a, Arrdc3, ENSMUSG00000089827, Cetn3, ENSMUSG00000097793, Tmem161b, A230107N01Rik, Rasa1, Cox7c, Tmem167, Xrcc4, Zcchc9, Fam151b, Zfyve16, Tent2, Homer1, Ap3b1, Gm9776, Aggf1, Poc5,
Gfm2, Nsa2, Hexb, Ankra2, Utp15, Btf3, Gm9828, Rad17, ENSMUSG00000052293, ENSMUSG00000078941, Cdk7, Cenph, Erbin, Ppwd1, Cenpk, Zswim6, Smim15, Gpbp1, Slc38a9, Arl15, Mrps30, ENSMUSG00000097411, Nnt, ENSMUSG00000116207, 4833420G17Rik,
Cep15, Gm49355, Psmd6, Il3ra, Oxsm, Gm47794, Nr1d2, Rpl15, Nkiras1, Saysd1, Mrps16, Sec24c, Samd8, Polr3a, Ppif, Pde12, ENSMUSG00000096052, Mir7672, Selenok, Dcp1a, Nek4, Glt8d1, Spcs1, Uqcc5, Capn7,
Eaf1, Mettl6, Dph3, Oxnad1, Timm23, Parg, Cdkn3, Cgrrf1, ENSMUSG00000061510, Wdhd1, Socs4, Gm49150, Mapk1ip1l, ENSMUSG00000114977, Dlgap5, Tmem260, Ap5m1, Exoc5, Naa30, Hnrnpc, Supt16, ENSMUSG00000097533, Chd8, Gm43766, Tox4,
Rab2b, Mettl3, Dad1, Abhd4, Lrp10, Haus4, Acin1, 1700123O20Rik, Ap1g2, Dhrs4, Rnf31, Psme2, Tm9sf1, Gm49747, Tinf2, Gm49067, Rabggta, Mphosph8, Btf3-ps18, Ift88, Eef1akmt1, 1700039M10Rik, Sap18, Mir3077, Ska3,
Mrpl57, Zdhhc20, Micu2, ENSMUSG00000097303, Cdadc1, Nup58, Mtmr6, Sacs, Rnaseh2b, Wdfy2, Mir8098, Mtmr9, Hmbox1, Ints9, Zfp395, Ccdc25, Ptk2b, Trim35, 1700001G11Rik, Bnip3l, Chmp7, Bin3, Ccar2, Polr3d, Mir320,
Fhip2b, Med4, Zc3h13, Cog3, Slc25a30, Tpt1, Gm4285, Gtf2f2, Gpalpp1, Nufip1, Mtrf1, Sugt1, Tdrd3, Bora, Mzt1, Pibf1, Dis3, Commd6, Cln5, Obi1, Tgds, Abcc4, Rap2a, Ubac2, ENSMUSG00000102112,
Tm9sf2, ENSMUSG00000085615, Fbxo4, Rpl37, Nup155, Lmbrd2, Skp2, Brix1, Rad1, Tars1, Golph3, 1810049J17Rik, Drosha, 6030458C11Rik, Zfp622, Otulin, Vps13b, Polr2k, Spag1, Pabpc1, Zfp706, Gm26766, Rrm2b, ENSMUSG00000115249, Atp6v1c1,
Slc25a32, Dcaf13, Emc2, Gm10373, Ebag9, Eif3h, Utp23, Rad21, Med30, Taf2, Dscc1, 9130401M01Rik, Atad2, Tyw2, Ndufb9, Tatdn1, Trib1, Cyrib, ENSMUSG00000116289, Trappc9, Chrac1, Ptk2, Gm49066, Zc3h3, Gsdmd,
Gfus, Zfp707, ENSMUSG00000116120, Scrib, Puf60, Plec, Parp10, Sharpin, Maf1, Mroh1, Hsf1, Bop1, Fbxl6, Slc52a2, Cpsf1, Tonsl, Ppp1r16a, C030006K11Rik, Zfp251, Commd5, Rpl8, Txn2, Eif3d, Ncf4, Cyth4,
Gga1, Nol12, Eif3l, Polr2f, 1700088E04Rik, Pick1, Gm49486, Pla2g6, Tomm22, Dnal4, Mief1, Rps19bp1, Tnrc6b, Mrtfa, Slc25a17, Xpnpep3, St13, Rbx1, Ep300, ENSMUSG00000080527, ENSMUSG00000103520, L3mbtl2, Rangap1, Polr3h, Xrcc6,
Desi1, Snu13, Rrp7a, Cyb5r3, Gm49463, Ttll1, Mcat, Samm50, Cdpf1, Ttc38, Tbc1d22a, Creld2, Alg12, Hdac10, Chkb, ENSMUSG00000079242, Gm44502, Gxylt1, Zcrb1, Pphln1, Pus7l, Irak4, Twf1, Pced1b, Pfkm,
Senp1, ENSMUSG00000097150, Asb8, Arf3, Prkag1, Lmbr1l, Mcrs1, 1700120C14Rik, Nckap5l, Bcdin3d, Cox14, Larp4, ENSMUSG00000100084, Letmd1, ENSMUSG00000097827, Dazap2, ENSMUSG00000097093, Galnt6, Slc4a8, Atg101, Spryd3, Zfp740, Slc61a1, Myg1, Aaas,
Gm36246, Prr13, Pcbp2, Map3k12, Tarbp2, Copz1, Nckap1l, Zfp263, Naa60, Gm20695, ENSMUSG00000005983, Ift38, ENSMUSG00000103481, Anks3, Dnaaf8, Alg1, Pmm2, Tmem186, Nubp1, Txndc11, Zc3h7a, Gspt1, Mir1945, Snx29, Ercc4,
Parn, Bfar, Pphln1-ps1, Rrn3, Marf1, Mir484, Mzt2, Spidr, Yars2, Dnm1l, Top3b, Mapk1, Ppil2, Sdf2l1, Ube2l3, Snap29, Pi4ka, Lztr1, Thap7, Gm49785, Med15, Ap2m1, Psmd2, Eif4g1, Polr2h,
Magef1, Vps8, Map3k13, 1300002E11Rik, Senp2, Dnajb11, Tbccd1, Opa1, Lsg1, Acap2, Ncbp2, Ncbp2as2, Wdr53, Fbxo45, Rnf168, Rubcn, Zfp148, 1700007L15Rik, Umps, Gm15829, Ccdc14, Hacd2, ENSMUSG00000116840, Parp14, Parp9,
Dtx3l, Wdr5b, Eaf2, Golgb1, Gm49599, Hcls1, Polq, Cox17, ENSMUSG00000095464, Adprh, ENSMUSG00000097576, Timmdc1, Ccdc191, Qtrt2, Spice1, Atg3, Slc35a5, Cip2a, Dzip3, Ift57, Cblb, Rpl24, Gm28037, Senp7, Tfg,
Tomm70a, Tbc1d23, Nsun3, Arl13b, 4930453N24Rik, Zfp654, Cggbp1, Gm49604, Gabpa, Atp5pf, Hemk2, Ltn1, Rwdd2b, Usp16, Cct8, B130034C11Rik, Mis18a, Urb1, Cfap298, ENSMUSG00000116607, Synj1, A930006K02Rik, Gm49626, Gm49625, Ifnar1,
Donson, Gm10785, Itsn1, Cryzl1, Smim11, Setd4, Morc3, ENSMUSG00000116927, Chaf1b, Hlcs, Prdm15, B230307C23Rik, ENSMUSG00000097874, A630089N07Rik, ENSMUSG00000023795, Scaf8, Gm21926, Arid1b, Rsph3a, Gm1604a, Sft2d1, 4930506C21Rik, Gm49987, Mrpl18, Tcp1,
Wdr27, 1600012H06Rik, Fam120b, Psmb1, Pdcd2, Prdm9, BC002059, Gm5165, Gm6712, Riok2, Gm53028, Ppp2r1a, Gm49761, Zfp160, Zfp51, Gm49691, Zfp53, Zfp983, ENSMUSG00000117070, Zfp943, Zfp942, Zfp994, Gm7072, Zfp13, Hcfc1r1,
Thoc6, Elob, Kctd5, Pdpk1, Tedc2, Pgp, Traf7, Snord60, Rab26os, Tsc2, Nthl1, Zfp598, Msrb1, Spsb3, Nubp2, Mapk8ip3, Telo2, Uqcc4, Tsr3, Gnptg, Ciao3, Antkmt, Wdr24, Stub1, Rhot2,
Rab40c, Pgap6, Axin1, Luc7l, Atp6v0e, Crebrf, Kifc5b, Cuta, Zbtb9, Gm50253, BC004004, Mtch1, Zfand3, Gm50019, Wdr4, Gm50103, Ndufv3, Pdxk-ps, Akap8, Cyp4f16, Cyp4f13, Cyp4f41-ps, Zfp472, Zfp414, Dhx16,
Ppp1r11, Cenpq, Mmut, Supt3, Nfkbie, Mrps18a, Mad2l1bp, Polh, Xpo5, Polr1c, Yipf3, Abcc10, Srf, Rrp36, Pex6, Cnpy3, Pex39, Ubr2, Mrps10, Taf8, Ccnd3, Gm20517, Bysl, Med20, Tomm6,
Tomm6os, Nfya, Oard1, Mocs1, Gm20540, Tbc1d5, Rab5a, Sgo1, Zfp119a, Zfp959, Zfp119b, Yju2, Gm16712, Sh3gl1, Ubxn6, Hdgfl2, Dpp9, Fem1a, Ticam1, Plin3, Micos13, Rpl36, Dus3l, Mllt1, Clpp,
Gtf2f1, ENSMUSG00000109739, Gpr108, Washc1, ENSMUSG00000073374, Myl12b, Myl12a, Gm49909, Smchd1, Ndc80, Mettl4-ps1, Wdr43, ENSMUSG00000117637, Slc30a6, Yipf4, Birc6, Ttc27, Fam98a, Strn, Cebpzos, Cebpz, Ndufaf7, Srsf7, Ttc39d, Prepl,
Camkmt, Pigf, Cript, Msh6, Ppp1r21, Gm1976, Gm20939, Crem, Mtpap, Arhgap12, Ccny, Rock1, Esco1, Snrpd1, Riok3, Rmc1, Impact, Trappc8, Rnf138, Zfp35, Zfp24, Ino80c, Slc39a6, Elp2, Pik3c3,
Slc25a46, ENSMUSG00000092124, Polr2d, Gm26533, Sft2d3, Ercc3, Wdr36, Epb41l4aos, Gm23639, Srp19, Brd8, Kif20a, Etf1, Paip2, Gm50163, Ankhd1, Sra1, Tmco6, Wdr55, Hars1, Hars2, Zmat2, Taf7, Diaph1, Hdac3,
Rell2, Yipf5, Lars1, Rbm27, Gm4013, Dcp2, Eif1a, Ap3s1, Atg12, Commd10, ENSMUSG00000117588, Srfbp1, Cep120, Phax, Aldh7a1, C330018D20Rik, Rps14, Tcof1, Hmgxb3, Slc26a2, Grpel2, 1500015A07Rik, Fbxo38, Spink10, Napg,
Txnl1, Nars1, Malt1, Chmp1b, Gm50169, Ptpn2, Seh1l, Gm26910, Rnmt, Mims1, Cxxc1, Rpl17, Gm23301, Snord58b, BC031181, Gm50313, Dym, Pias2, Atp5f1a, Haus1, Epg5, Ctdp1, Atp9b, Mbp, Zfp407,
Rttn, Mir6359, Gm45871, Mrpl21, Ighmbp2, Ndufs8, Ndufv1, Pcx, Rbm4, Ccs, Ccdc87, Actn3, Zdhhc24, Dpp3, Brms1, Yif1a, Sf3b2, Gm50203, Sart1, ENSMUSG00000117959, Fibp, Cfl1, Kat5, Ehbp1l1, Gm16538,
Znrd2, Gm50387, Scyl1, Capn1, Mrpl49, Fau, Znhit2, Vps51, Cdca5, Zfpl1, Atg2a, Sf1, ENSMUSG00000079467, Ccdc88b, Prdx5, Trmt112, Esrra, Fkbp2, Dnajc4, Otub1, Cox8a, Mark2, Wdr74, Stx5a, Tmem179b,
Zbtb3, Hnrnpul2, Ttc9c, Ubxn1, Ganab, B3gat3, Eml3, Rom1, Mta2, Tut1, Eef1g, Incenp, ENSMUSG00000118100, Gm50324, Fth1, Sdhaf2, Cpsf7, Tmem216, Tmem138, Cyb561a3, Vps37c, Prpf19, Ccdc86, Osbp, Zfp91,
Lpxn, Gm44505, Vps13a, ENSMUSG00000046388, D030056L22Rik, 1110059E24Rik, Abhd17b, Ptar1, Zng1, Smarca2, Pum3, Rfx3, Cdc37l1, Cd274, Atad1, Lipa, Tnks2, Cep55, ENSMUSG00000069554, Fra10ac1, Noc3l, Sorbs1, Zfp518a, Mir8092, Tm9sf3,
Rrp12, Zfyve27, R3hcc1l, Hps1, Gm16244, Entpd7, Cutc, Cox15, Chuk, Bloc1s2, Hif1an, Mrpl43, Twnk, ENSMUSG00000117848, Fbxw4, Npm3, Gm15491, Oga, Armh3, 4930505N22Rik, Nfkb2, 4833438C02Rik, Actr1a, Wbp1l, Taf5,
Pdcd11, Atp5mk, Stn1, ENSMUSG00000092966, Itprip, Dusp5, Gm50394, Shoc2, Bbip1, Acsl5, Fhip2a, B230217O12Rik, Rab11fip2, ENSMUSG00000091378, Zfp950, Nmt2, Dclre1c, Cdnf, Msantd7, Hspa14, Mcm10, Nudt5, Cdc123, Upf2, Atp5f1c,
Kin, Pfkfb3, Ankrd16, Fbh1, Mindy3, Rsu1, Gm13270, Arl5b, Nsun6, Mllt10, Dnajc1, 4930426L09Rik, Pip4k2a, Otud1, Apbb1ip, Pdss1, ENSMUSG00000069136, Abi1, Acbd5, Yme1l1, Mastl, Spopl, Pnpla7, Mrpl41, Tor4a,
Nelfb, Tubb4b, Ndor1, Tmem203, Tprn, Anapc2, Ssna1, Man1b1, Paxx, Edf1, Tmem250, Snapc4, Gm13563, Pmpca, Entr1, Agpat2, Surf6, Surf2, Surf1, Rexo4, Vav2, Ddx31, Gtf3c4, Cfap77, Ttf1,
Setx, Med27, Rapgef1, Urm1, Odf2, Gle1, Dync2i2, Zdhhc12, Zer1, Spout1, Lrrc8a, ENSMUSG00000100747, Ptpa, Tor1b, Tor1a, BC005624, Usp20, Gpr107, D330023K18Rik, Abl1, Gm13427, LOC139307843, Nup214, Uck1, Ptges2,
Dpm2, Cdk9, Mir2861, Mir3960, Ttc16, Ptrh1, Zbtb43, Mapkap1, Rabepk, Fbxw2, Cntrl, Rab14, Morn5, Ndufa8, Zbtb6, Rabgap1, Rpl35, Arpc5l, Golga1, Ppp6c, Orc4, Mbd5, Nmi, Stam2, Gpd2,
ENSMUSG00000054181, Rbms1, Tank, Psmd14, Ifih1, Phospho2, Cfap210, Ssb, Mettl5, ENSMUSG00000085735, Gorasp2, Gm26558, Dcaf17, Mettl8, Hat1, Sp3, Scrn3, Cirsr, Gpr155, ENSMUSG00000087176, Atf2, Rbm45, Itga4, Itprid2, Dusp19,
Nup35, Zc3h15, Med19, Tmx2, Gm28635, P2rx3, Ssrp1, Fnbp4, Kbtbd4, Ndufs3, Psmc3, Gm13778, Slc39a13, Madd, Cstpp1, Arhgap1, Zfp408, Harbi1, Atg13, Dgkz, Pex16, Slc35c1, Cd82, Accs, Hsd17b12,
Ttc17, 2810002D19Rik, Traf6, Commd9, Trim44, Nat10, Cstf3, Eif3m, Dnajc24, ENSMUSG00000074981, Arl14ep, Nop10, Emc4, Emc7, Arhgap11a, Aqr, Dph6, Gm13972, Cdin1, Gm13977, Srp14, Plcb2, Inafm2, Knstrn, Bahd1,
Rad51, Dnajc17, Zfyve19, Vps18, Ino80, Mga, Ehd4, Vps39, Tmem87a, Ganc, Haus2, Lrrc57, Ubr1, Tmem62, ENSMUSG00000105465, Ccndbp1, Tubgcp4, Zscan29, Pdia3, Catsper2, Hypk, Serinc4, Mfap1b, Spg11, Bloc1s6,
Bloc1s6os, Cops2, Galk2, Dtwd1, Fam227b, Gabpb1, ENSMUSG00000098024, Usp8, Trpm7, Sppl2a, Ap4e1, Snrnp200, 1810024B03Rik, Ciao1, Tmem127, Fahd2a, Chchd5, Snrpb, Vps16, Pced1a, Mrps26, 4930473A02Rik, Ubox5, Fastkd5, Itpa,
Tmem230, Pcna, ENSMUSG00000087377, Shld1, Mcm8, Trmt6, Mkks, Slx4ip, Gm56450, Tasp1, Kif16b, Snrpb2, Kat14, Pet117, Smim26, Dtd1, Naa20, Crnkl1, Cfap61, Xrn2, Nxt1, Zfp120, Pygb, Fkbp1a, ENSMUSG00000087433,
Psmf1, Fam110a, Csnk2a1, Rbck1, Bcl2l1, Pdrg1, Tm9sf4, Kif3b, Asxl1, 2500004C02Rik, Commd7, Cbfa2t2, Raly, Pigu, Mir695, Trpc4ap, Edem2, Eif6, Gm16098, Uqcc1, Ergic3, 6430550D23Rik, Cnbd2, Scand1, Aar2,
Rab5if, 5430405H02Rik, Rpn2, Mroh8, Ctnnbl1, Tti1, Rprd1b, Ralgapb, Dhx35, Oser1, ENSMUSG00000099632, Ttpal, Serinc3, 0610039K10Rik, Ywhab, Tomm34, Stk4, Sys1, Gm14302, Gm20458, Pigt, Dnttip1, Wfdc3, Acot8, Zswim3,
Zmynd8, Ddx27, Slc9a8, Ube2v1, Gm14321, Ptpn1, Mocs3, Dpm1, ENSMUSG00000093752, Aurka, Cstf1, Rtf2, LOC118568483, Rae1, Stx16, Prelid3b, Psma7, Ss18l1, Adrm1, Rps21, Mir3091, Ogfr, Arfgap1, Zgpat, Arfrp1,
Tpd52l2, Dnajc5, Uckl1, Prpf6, Rgs19, Polr3k, Pex2, Impa1, Rbis, Ythdf3, Hps3, Hltf, Nceh1, Rpl22l1, ENSMUSG00000103827, Prkci, Pik3ca, Mfn1, Ndufb5, Mrpl47, Ttc14, Acad9, Mfsd8, Abhd18, Gm2011,
6430590A07Rik, 4930577N17Rik, ENSMUSG00000104166, Ufm1, Exosc8, Alg5, Rnf13, Serp1, Eif2a, Dhx36, Slc33a1, Ssr3, ENSMUSG00000048916, 4931440P22Rik, Lekr1, Ccnl1, Gm37305, Rsrc1, Gfm1, Mfsd1, Pdcd10, Serpini1, Ppid, Etfdh, 4930579G24Rik,
Plrg1, ENSMUSG00000074513, Fbxw7, Rps3a1, Gm37933, Cd1d1, Etv3, Gpatch4, Iqgap3, 1700113A16Rik, Khdc4, Gm43714, Syt11, Msto1, Gba1, Mtx1, Dpm3, Slc50a1, Flad1, Cks1b, Shc1, Pygo2, Ube2q1, 4632404H12Rik, Ltap1,
Ubap2l, Gm53012, Tpm3, Rab13, Rps27, Crtc2, Gatad2b, Ints3, Mrpl9, Oaz3, Pogz, Psmb4, Zfp687, ENSMUSG00000085956, Psmd4, Vps72, Lysmd1, Scnm1, Setdb1, Mrps21, C920021L13Rik, Vps45, Sf3b4, ENSMUSG00000097204, ENSMUSG00000064796,
Terc, Polr3gl, Gdap2, Wdr3, Sike1, Nras, St7l, Capza1, Ddx20, ENSMUSG00000104835, Wdr77, Atp5pb, Gm42890, Lrif1, Gstm4, Ampd2, Gm12500, Gnai3, Cyb561d1, Psma5, ENSMUSG00000085102, ENSMUSG00000088185, Gm43435, Prpf38b, Eeig2,
Prmt6, Rnpc3, Dph5, A930005H10Rik, Extl2, Slc30a7, Rtca, Dbt, Sass6, Trmt13, Slc35a3, Agl, Rwdd3, Alg14, Arln, 4933405D12Rik, Sec24d, Mettl14, Ap1ar, Gm43653, Egf, Gar1, Rpl34, Gm42997, Aimp1,
Tbck, Ints12, Gstcd, Cisd2, Ube2d3, 4930539J05Rik, Lamtor3, Gm43689, Dapp1, Trmt10a, Mttp, Adh5, Pdlim5, Gtf2b, Bcl10, 2410004B18Rik, Rpf1, Lrriq3, Fpgt, Zranb2, ENSMUSG00000105834, Srsf11, Lrrc40, Gm43362, Tmem68,
Tgs1, Rps20, Gm24016, Bpnt2, Ubxn2b, Rab2a, Dpy19l4, Virma, Rad54b, Nbn, Rmdn1, Fbxl4, Mms22l, Map3k7, Casp8ap2, Mdn1, ENSMUSG00000081592, Lyrm2, Pnrc1, Rngtt, Gm11934, Akirin2, Rars2, Orc3, Slc35a1,
Smim8, C9orf72, ENSMUSG00000084828, Aco1, Aptx, Dnaja1, Mir207, Smu1, Bag1, Chmp5, Nfx1, Nol6, Dcaf12, Fam219a, Dnai1, Dctn3, Ccl27a, Pigo, Tesk1, Tln1, Creb3, Gba2, Rgp1, Clta, Rnf38,
Zcchc7, Polr1e, Tomm5, Trmt10b, Exosc3, Dcaf10, Ncbp1, Tstd2, Col15a1, Alg2, Sec61b, Nr4a3, Erp44, Invs, Tex10, Rnf20, Nipsnap3b, Dnajc25, ENSMUSG00000092345, E130308A19Rik, Inip, Slc31a1, Fkbp15, Kdm4c, ENSMUSG00000085482,
Zdhhc21, Haus6, Rps6, Caap1, Plaa, Mysm1, ENSMUSG00000086251, Tm2d1, ENSMUSG00000088548, Itgb3bp, Jak1, Leprot, Mier1, Dnai4, Oma1, Usp24, Pars2, Tmem59, Tceanc2, Yipf1, Cpt2, Scp2, Orc1, Prpf38a, Txndc12,
Btf3l4, Kti12, Stil, Efcab14, Mknk1, Tmem69, C530005A16Rik, Nasp, Mutyh, Toe1, Btbd19, Dynlt4, Kif2c, Dph2, Med8, Szt2, Cdc20, Ebna1bp2, Cfap57, Ybx1, Gm37817, Ppih, Ppcs, Zmynd12, Nfyc,
Zfp69, Smap2, Cap1, Mycbp, Utp11, Sf3a3, Yrdc, 1110065P20Rik, Dnali1, Snip1, Zc3h12a, Mrps15, Lsm10, Stk40, Trappc3, Adprs, Ago3, AU040320, Ncdn, Tmem35b, Ak2, Rbbp4, Zbtb8os, Srsf4, Ythdf2,
Taf12, Trnau1ap, Snora73a, Snhg3, Med18, Eya3, Rpa2, Fam76a, Wasf2, Tmem222, Slc9a1, Mir5122, Gpn2, Rps6ka1, Zfp593, Mtfr1l, Syf2, Pnrc2, Fuca1, Gale, Lypla2, Eloa, ENSMUSG00000059291, Hnrnpr, Zbtb40,
Cdc42, ENSMUSG00000101493, Ddost, Mul1, Tmco4, Micos10, Capzb, Sdhb, Necap2, Szrd1, Zbtb17, Efhd2, Gm29367, Miip, Fv1, Camta1, Icmt, Kcnab2, Dffb, Cep104, Wrap73, Tprg1l, Rer1, Morn1, Nadk,
Mib2, Tmem240, 1500002C15Rik, Mrpl20, Ccnl2, Aurkaip1, Ube2j2, Sdf4, B3galt6, Noc2l, Krit1, Ankib1, Cldn12, Fam185a, Ccdc146, Armc10, Fbxl13, Pmpcb, Psmc2, Dnajc2, ENSMUSG00000106269, Tomm7, Fastk, Tmub1, ENSMUSG00000105858,
Abcf2, Galnt11, ENSMUSG00000054116, 1700096K18Rik, Nom1, Ube3c, Dnajb6, ENSMUSG00000053121, Slc35f6, Mir5625, Cenpa, Ost4, Mpv17, ENSMUSG00000101678, Gtf3c2, Eif2b4, Snx17, Zfp513, Ppm1g, ENSMUSG00000106950, Zfp512, Mrpl33, Babam2, Ppp1cb, Gm43852,
Pisd, Prr14l, Maea, Uvssa, Tmem129, Tacc3, Rnf4, Trmt44, Acox3, Grpel1, 2210406O10Rik, Tada2b, Cfap184, Bloc1s4, Gm43701, Man2b2, Zbtb49, Lyar, Tmem128, Slc2a9, Wdr1, Bod1l, Dhx15, 9230114K14Rik, Smim20,
Tbc1d1, Klf3, Tmem156, Wdr19, Lias, Rpl9, Smim14, Gm43552, ENSMUSG00000107195, Tmem33, Gm40314, Slc30a9, Gnpda2, Commd8, Nfxl1, Fryl, Scfd2, Exoc1, Uba6, Utp3, Cox18, Ankrd17, Gm9958, Rchy1, Thap6,
G3bp2, Sdad1, Nup54, Mrpl1, Sec31a, 5430416N02Rik, ENSMUSG00000098711, ENSMUSG00000098793, Gm42690, ENSMUSG00000105826, Pigg, Gm43081, Atp5me, ENSMUSG00000118523, Pcgf3, Tmem175, Gak, Zfp1007, Gm15446, Gtpbp6, Zfp605, Chfr, Pgam5, Fbrsl1, Ep400,
Gm15559, Pus1, Tfip11, Ficd, Sart3, Iscu, Alkbh2, Git2, Gm57857, Mlec, Rnf10, Bicdl1, Prkab1, Suds3, ENSMUSG00000086047, Taok3, Rfc5, ENSMUSG00000086075, Rbm19, Plbd2, Ddx54, Rita1, Rpl6, Gm26205, Arpc3,
Anapc7, P2rx4, Diablo, Vps37b, ENSMUSG00000106261, Arl6ip4, Kmt5a, Ddx55, Gtf2h3, Eif2b1, Atp6v0a2, Ubc, Gm10382, Dhx37, Gm43752, Slc15a4, Gm43474, Chchd2, Gusb, Rabgef1, Sbds, Tyw1, Rcc1l, B230377A18Rik, Gtf2ird2,
Rfc2, Bcl7b, Nsun5, Rhbdd2, Tmem120a, Styxl1, Mdh2, Ssc4d, Polr2j, Lrwd1, Alkbh4, Ift22, Fis1, Plod3, Znhit1, Srrt, Pop7, 9130604C24Rik, Gnb2, Epo, Mospd3, ENSMUSG00000105408, Fbxo24, ENSMUSG00000029720, Lrch4,
Spacdr, Ppp1r35, Zkscan1, Ap4m1, Mcm7, Lamtor4, Trappc14, 6330418K02Rik, Dnaaf5, ENSMUSG00000086873, Ints1, Mafk, Mad1l1, Brat1, Ap5z1, Wipi2, Actb, Spdye4b, Rbak, Zdhhc4, ENSMUSG00000089889, Daglb, Rac1, Eif2ak1, Aimp2,
ENSMUSG00000079109, Ccz1, ENSMUSG00000093856, Tecpr1, Gm43267, Arpc1a, Arpc1b, Pdap1, Bud31, Zkscan14, Zkscan5, Rnf6, Rpl21, Gtf3a, Mtif3, Pomp, 2210417A02Rik, Uspl1, Mm2pr, Hsph1, Samd9l, Sdhaf3, Gm26774, Rpa3, Umad1,
Gm45062, Phf14, Lsm8, ENSMUSG00000106874, Wasl, Gcc1, Snd1, Rbm28, Atp6v1f, Tnpo3, Tmem209, Ssmem1, Chchd3, Exoc4, Gm1401, Akr1b1, Bpgm, Cyren, Stmp1, Mtpn, Zc3hav1, Ubn2, Mkrn1, Gm10244, Adck2,
Mrps33, Ssbp1, Pdia4, Malsu1, Skap2, Gm44077, Tax1bp1, Gm43966, Znrf2, Gars1, Lsm5, Avl9, Kbtbd2, ENSMUSG00000108080, Nt5c3, Vmn1r4, Herc6, Mad2l1, Serbp1, Eif2ak3, Krcc1, Mir8112, Chmp3, ENSMUSG00000107406, Immt,
Gm44771, Tgoln1, Pole4, Aup1, Htra2, Pcgf1, Mogs, Ino80b, Tet3, Dguok, Nagk, Spr, Cct7, Pradc1, Tprkb, Nat8f1, Dusp11, 4930553P18Rik, Snrpg, C87436, Gmcl1, Gm44036, Aak1, 2610306M01Rik, Aplf
